Absence of secondary sex characteristics
Homo sapiens, DisGeNET, all sources

UMLS: C4021551
Class: Finding

Score 0.1 to 0.3 (44):
NR0B1, CYB5A, CYP11A1, CYP17A1, DUSP6, ESR1, FGF8, FGFR1, NR5A1, GATA4, GLI2, GNRH1, GNRHR, HSD3B2, ANOS1, KISS1, LEP, LEPR, MAP3K1, OTX2, POR, POU1F1, PROP1, SOX3, SOX9,
SRY, VAMP7, TAC3, TACR3, WT1, HESX1, FGF17, HS6ST1, ZFPM2, NSMF, WWOX, CHD7, WDR11, DMRT3, PROK2, SPRY4, KISS1R, LHX4, PROKR2
